HOXB1
Homo sapiens, miEAA, miRTarBase mature

microRNAs (2):
- hsa-miR-335-5p
- hsa-miR-26b-5p
